cholecystokinin receptor binding
Caenorhabditis elegans, Gene Ontology annotations

Binding to a cholecystokinin receptor.

Identifier: GO:0031739
Parent terms: is a neuropeptide receptor binding
Aspect: molecular function
Evidence codes: IPI physical interaction

Genes annotated directly (1):
- nlp-12 (Neuropeptide-Like Protein): enables, IPI with ckr-2 PMID:18339709
